GO term: regulation of phosphatidylinositol 3-kinase/protein kinase B signal transduction
Species: Danio rerio
Database: Gene Ontology annotations
Description: Any process that modulates the frequency, rate or extent of phosphatidylinositol 3-kinase/protein kinase B signal transduction.
Identifier: GO:0051896
Synonyms: regulation of phosphatidylinositol 3-kinase signaling/protein kinase B signal transduction; regulation of PI3K-PKB/Akt pathway; regulation of PI3K/Akt signal transduction; regulation of PI3K/PKB signal transduction
Parent terms: is a regulation of intracellular signal transduction
Regulates: regulates phosphatidylinositol 3-kinase/protein kinase B signal transduction
Child terms with annotated genes: positive regulation of phosphatidylinositol 3-kinase/protein kinase B signal transduction (23); negative regulation of phosphatidylinositol 3-kinase/protein kinase B signal transduction (5)
Aspect: biological process
Evidence codes: IBA biological aspect of ancestor; IEA electronic annotation; IMP mutant phenotype

Genes annotated directly (7):
- ptenb (phosphatase and tensin homolog B): acts upstream of or within, IMP PMID:16193492
- lims1 (LIM zinc finger domain containing 1): acts upstream of or within, IMP PMID:21670146
- mtor (mechanistic target of rapamycin kinase): involved in, IEA
- cep55l (centrosomal protein 55 like): acts upstream of or within, IMP PMID:25667221 | involved in, IEA
- hcfc1a (host cell factor C1a): acts upstream of or within, IMP PMID:41562862
- ptena (phosphatase and tensin homolog A): acts upstream of or within, IMP PMID:16193492 | involved in, IBA
- lims2 (LIM zinc finger domain containing 2): acts upstream of or within, IMP PMID:21670146

Further genes annotated to more specific terms (28):
- ddr1 (discoidin domain receptor tyrosine kinase 1)
- inpp5ka (inositol polyphosphate-5-phosphatase Ka)
- pdgfaa (platelet-derived growth factor alpha polypeptide a)
- hcst (hematopoietic cell signal transducer)
- rictorb (RPTOR independent companion of MTOR, complex 2b)
- tp53bp2b (tumor protein p53 binding protein, 2b)
- tek (TEK tyrosine kinase, endothelial)
- inpp5kb (inositol polyphosphate-5-phosphatase Kb)
- prr5l (proline rich 5 like)
- ddr2b (discoidin domain receptor tyrosine kinase 2b)
- phlda3 (pleckstrin homology-like domain, family A, member 3)
- ntrk3a (neurotrophic tyrosine kinase, receptor, type 3a)
- pdgfc (platelet derived growth factor c)
- ntrk3b (neurotrophic tyrosine kinase, receptor, type 3b)
- ntrk1 (neurotrophic tyrosine kinase, receptor, type 1)
- ddr2a (discoidin domain receptor tyrosine kinase 2a)
- si:ch73-40a2.1 (si:ch73-40a2.1)
- ryk (receptor like tyrosine kinase)
- aggf1 (angiogenic factor with G-patch and FHA domains 1)
- extl3 (exostosin like glycosyltransferase 3)
- rictora (RPTOR independent companion of MTOR, complex 2 a)
- vegfaa (vascular endothelial growth factor Aa)
- igf1rb (insulin like growth factor 1b receptor)
- prr5a (proline rich 5a (renal))
- pdgfbb (platelet derived growth factor subunit Bb)
- wdr91 (WD repeat domain 91)
- ntrk2b (neurotrophic tyrosine kinase, receptor, type 2b)
- prr5b (proline rich 5b (renal))
